# ZSCAN29

Organism: Homo sapiens
Source: Harmonizome dataset JASPAR Predicted Human Transcription Factor Targets 2025
Set type: transcription factor
Association: target gene-transcription factor associations predicted using known transcription factor binding site motifs
Measurement: association by computational motif search

zinc finger and SCAN domain containing 29.  (NCBI Entrez Gene Database, 146050)

Genes (921):
SLC39A13-AS1, TMEM87B, UBE3C, H2BC4, BOLA2B, H4C15, UNC13A, GEMIN4, LRIG1, SUPT20HL2, NHLRC1, FIS1, PCDHB16, AFAP1, H2AJ, PRR23D2, ZNF691, DUSP13B, TTYH1, NELFE, PCGF1, MMD, H3Y2, CFAP44, ST20-MTHFS,
DTYMK, HSPD1, DDTL, PLPPR2, SLC24A4, CAPN14, SAYSD1, RHEBL1, PIGU, CROCC, SMCO3, GDPD1, CD320, RNFT1-DT, ATP6V1C2, PRPSAP1, CYTH3, TBC1D3I, PLCXD1, PPP1R3F, MIPEP, NIN, MDN1, MRPS35, SLX1A,
SLX1B, ZSWIM9, MRPL41, DDX18, BCL2L14, SPEF1, ACSS1, PTPN18, RFX6, OTOS, COMMD3-BMI1, SCGB1C2, GORASP1, TARBP1, DUSP13A, RNF103-CHMP3, STX6, CERS1, MTRR, SLC25A37, MYOZ1, ATP2A3, GGH, CD200R1, SKIC2,
SRGAP2, BUB1B-PAK6, GNPDA1, DNPEP, HSD17B4, MTMR1, OR2T5, NT5C1B-RDH14, FGFR2, NFIX, PPIAL4E, PNMA6E, HTATSF1, CHP2, BRD1, TRIB1, SIPA1L3, PTPRCAP, ZWINT, ELAC2, LUC7L, KBTBD6, TIRAP, TTC21A, FIRRM,
USP48, NUP88, DAD1, TPP2, XG, MZF1, ING5, S100A1, GOLGA8B, FAM234B, MCRIP1, HSFX2, ITPKB, GSTT2, RINT1, GK, ZNF670, SGCE, AZGP1, LMNB2, PRKAR2A, PNMA8A, TEAD3, ZNF598, HSPA1B,
TUBB8, ACTR6, RTBDN, PROC, ADH1B, ESS2, TVP23C-CDRT4, PPM1A, ARHGAP9, MATK, FAM25G, ADD1, E2F2, ROBO1, SYT5, RSL24D1, PIKFYVE, LONP1, GPA33, DCTN6, CTPS1, ACTN1, GSTM3, FSCB, FZR1,
TUBB8B, KCNN4, ASMT, PPP6R3, LIN9, RBP3, SLC45A4, AKR1C4, ENPP6, EHD3, CD99, CENPQ, MMUT, TKT, RABL2A, PHC3, CNPY1, NSF, DDX53, CSF2RA, PELI2, DMRTC1B, ATF5, ARTN, JPH1,
AREG, ATP4B, KYAT1, GGPS1, DHH, HOOK3, EFHD2, ASDURF, KANK1, HDLBP, GRIK5, LINC02762, UBR5, ZNF610, MYO1F, NPR1, PRR20E, WIPF1, RHOT2, PLEKHB1, GMCL1, SIAH1, PTPRE, RIOK1, PFKFB4,
MYOF, UBALD1, STS, PCNX3, CHODL, TRIM17, CD248, SLC6A7, CTF1, GCC2, YPEL3, SLC26A2, CIDEB, LTB4R, SULT4A1, SLC25A23, COPB1, SPRYD4, RNF187, TSPAN3, CDNF, DENND2B, AKIP1, PSMD11, NSUN2,
SRD5A1, WWC3, BRAT1, GPR146, LMLN, DRC9, CYP21A2, PSMD6, CCDC97, DLC1, ACSL3, LEF1, GABRP, SEPTIN5, ATP10A, OR8I2, POM121L2, UBE3A, COLEC11, CXXC1, FGD5, ERLEC1, ZNF835, PEX19, ERCC6,
ACSL5, RPUSD2, ACD, PARD6A, OR52N2, LMBR1, ATRAID, STAP1, GLCE, MAGEA3, ZNF567, TXNDC12, CFHR1, DLL3, PTPRC, RNF7, ZDHHC22, HLA-DQB2, KLLN, MLDHR, TUSC2, ZNF785, BBS10, NPLOC4, ACSM2A,
CLDN18, TAF5L, SLIRP, ALKBH1, PDIA2, C1D, ZNF622, AOAH, TAS2R31, ARHGEF3, SLC2A11, SCFD2, CTXND1, PCBP1, SEC16A, EEF1AKMT4-ECE2, TAS2R46, ZFC3H1, GMCL2, RHOXF2B, CFAP47, SPAG17, SNX32, ZNF214, NLRP14,
TRIM25, SYTL2, TIMP1, PDE6A, GBX1, VMO1, SOX30, COMMD10, DNAAF9, KLHDC8B, CLDN20, ACADL, UGT2A1, USP36, TCAP, LYPD5, ZNF283, DEFB124, WDR55, NDUFB1, RBM8A, TMEM200B, NCAPG, LRRN2, RRP15,
TUT4, ADCY10, DENND1B, ZNF780A, MATCAP1, GLT1D1, PPOX, SLC25A27, FREY1, OGFRL1, PSMA5, MLLT6, CELSR2, MAN2B1, EPRS1, OR7G2, HECA, NID1, UBQLN3, ASCL2, SH3BGRL3, CDK5, POLR1A, OR2S2, OR2AT4,
SPATA22, TCF12, SLC35A2, ACER3, PPIAL4C, NTAQ1, TTLL3, PROK1, WDR3, GDAP2, MANSC1, SRGAP2C, WDR87, LDOC1, SUOX, GTF2F1, INSM2, P3H3, CTTN, URM1, NHSL2, CSPG5, SUCLG2, FCHO2, ZNF621,
FAM13C, IL16, YEATS4, CLDND1, PHAF1, LMBRD2, UXT, CHRFAM7A, MMP14, PLA2G10, FOXN2, FBP1, IPO5, TMEM97, C1QTNF12, C1QTNF3, NFE2, RASL12, KBTBD13, ALYREF, CLASP1, DR1, CTHRC1, C2CD4D, STK35,
LYRM7, PLA2G6, IFNA14, LAP3, CR2, TAOK3, ZBTB48, ZNF729, PPDPFL, TDRKH, ADAM29, MGST1, SACK1B, EPM2AIP1, MLH1, JMJD4, MAOA, CKAP2L, TRMO, MAGEE2, LMAN1L, NR4A1AS, OR2T2, KCNJ5, MORN1,
PLEC, RAMP3, PNPT1, TOE1, RHOD, PITPNM3, PHF13, AP3D1, PCGF6, HSFX4, RSU1, RPS6KB1, TUBD1, SFI1, HEPH, NAB2, OGT, TAS2R30, CCDC47, SLC46A3, NPW, CRTC2, LGI3, SFTPC, GAS6,
DNAJB2, SP9, GATB, GNGT2, ABI3, PRRC2A, TAF10, ZNF286A, TSSK3, HYAL3, NAA80, FAM110C, HMSD, PAOX, PAPOLA, SLC39A4, KCNJ18, RRM1, TSBP1, POLDIP2, VMA12, ZGPAT, BYSL, MED20, CLVS2,
AHI1, MMAB, MIGA1, B4GAT1, TENT4A, TAS2R43, ABCA1, CELF4, SCLT1, SMIM20, ICE2, ZNF337, IL11RA, PLA2G4F, FANCD2, DCDC2C, TRIML2, CR1, HCRT, UQCC5, SLC9A5, TCF24, CDK2AP2, PLPPR3, TMEM175,
CDH9, ATP13A1, KLHL2, NPY2R, PPIC, DLGAP2, DDI2, GSTA4, MAP2K6, NGRN, N4BP2L2, CDC42EP4, XRN1, EVA1C, ABCF1, NPIPA2, ARHGEF18, NR0B1, P3H4, VDAC1, UBL4A, ATP5F1B, CDH20, TCP11L2, UBXN2B,
MCFD2, VWA1, DENND6B, GNLY, RNF20, TRIM10, ARPP19, CT55, CSNK1G3, PDHX, KRR1, FAM50A, GIPC2, FUBP1, RNF224, TFB2M, CNST, TTLL6, NLRP4, SYPL1, RFC3, RRS1, CATSPERD, PCDHA6, ZNF212,
ARFGEF1, PPIH, EXOSC7, PXMP2, SCN5A, TRAF3IP2, SPIDR, RPS20, GPR25, MRPL3, RPS17, LRTM2, NPIPB11, AATF, TMEM51, LGALS9C, ELAVL2, TLE4, TBL3, POC1B-GALNT4, NDUFS2, MOSPD2, FANCB, TIA1, PRR32,
CORO7-PAM16, DNAJA3, LOXL2, SERPINB8, KCND1, NCAPH, ZNF761, GPRIN1, PPEF1, ITK, HAVCR2, BUD13, PABPN1L, CIMAP3, ALDH1A1, ANAPC16, CLEC12B, RTKN, LEFTY2, TRIM51, IL1RAP, GABRB1, GABRA4, UBE2Q1, ROBO2,
PPP1R3E, FAM3B, PHKG2, GALP, CT45A8, DNAH10, OR2Y1, ASXL2, MAPKAPK2, TOX4, FAM240C, ABCG4, TMEM68, RUFY2, FLRT1, RGPD3, NRG4, OGN, CAVIN1, PARP10, ZDHHC23, KNG1, KDM3A, GBP2, ANGPT2,
TRIML1, KIR2DL4, DENND2A, UST, ST8SIA2, ZNF320, STYXL1, MUSK, JAGN1, FBXO28, DEFA6, CHRND, ARGLU1, HSF2, PTTG2, CLSTN1, CD207, MAD2L1, LY6G6F, CDH19, ST13, UBXN1, BRSK2, SGSM3, LITAF,
MUL1, OR7G1, RTP3, RNF11, FOXN1, MEP1B, MPZ, SLC6A4, MIURF, TMEM86B, NOL6, SPATA24, RASSF3, COPS7B, CAPZB, SPDEF, MROH5, POTEI, RTL10, GNB1L, PIK3AP1, SMPX, ULK3, LRRC37A3, SLC2A2,
KRTAP5-2, ZFP30, VPS37B, HTR2A, NRGN, MAP4K2, TBC1D13, MAGEB6, LTV1, MRGPRX4, ZNF662, ACAD8, PPP3CA, RABL2B, VSIG1, ST6GALNAC1, TUFT1, PMPCB, NCALD, SLAMF8, CA5B, MAGOHB, CD1E, H1-3, OR52E2,
SKAP1, SPRYD7, POLR1H, PCSK1N, SP140, SMPD1, OR4C5, MAP4K1, EIF3K, KIAA1549L, OXCT2, INPP5D, OR10G2, PYGO2, GPRC5D, LRFN1, NAGK, ADAMTS10, UMPS, LNP1, HECW1, MRGPRD, ZBTB26, IP6K2, TTLL1,
PERM1, SH3BP2, TOGARAM1, ADIRF, MYF6, SMIM29, OR10W1, RBM26, SLC5A9, TUBA4B, THRSP, CCDC30, NDUFA2, CACNA1D, IAH1, AK2, AZIN2, ZNF331, VTA1, LZTS1, DMAP1, THEMIS2, SLPI, REPS1, GJB6,
ARID1B, RAD23B, KAT14, PET117, POTEG, SLC3A2, ANKRD18B, PLEKHD1, PPIAL4A, KRT2, GDF11, NEFH, RORA, OR13C5, PRRG1, NIPSNAP3A, TFG, CLIC2, DSTYK, PPARGC1A, AP2A2, TSPY10, LXN, SH3BP5L, SLC25A39,
NPY5R, NPM2, CKS2, METTL9, SORT1, CATSPER4, CITED1, MAD2L2, ZCCHC9, GPR183, PYDC5, ITGAE, TRIM64, UCP3, IFNA21, MSH6, SAT2, ALG5, AQP10, ALG10B, TOR4A, STX1A, SNRNP200, SCG3, BPIFB4,
SURF6, MED26, RNF130, KCNIP2, DUT-AS1, TBC1D3G, ANKRD42, SCYL1, SLC30A3, ACBD7, ADGRA1, INO80D, PGBD1, KNTC1, RSRC2, SHISA4, TOB1, DCP1A, AIRIM, PFAS, CTC1, CDCA8, TASOR, AQP5, ZNF160,
SELE, PCDH9, EIF3F, PDIK1L, PDCD1LG2, ELOVL6, RBMS3, SLC6A3, RABGGTB, LIPT2, POLD3, CYP2A6, VKORC1, LPIN2, PANX1, PTK7, KIAA2012, MARCKS, ZNF250, CCDC169-SOHLH2, ASMTL, STARD9, CDK5RAP3, TTLL11, MTFR2,
ALOX5AP, APOC1, LDAF1, IGFN1, MAN2B2, SDHAF2, CPSF7, PPP1R10, AHDC1, RFK, FAM107B, ANKS4B, FTSJ3, GZMM, BEND2, DNAJC2, NRF1, RNF228, EMC6, TAX1BP3, SMIM44, TRPC7, NADK, HNRNPA0, STAT1,
PPP1R1B, MEP1A, ZNF343, F7, PCDHGA5, NPAS2, KCTD7, PUS10, EAPP, MDGA2, TNFRSF11B, USP11, PRR23E, FAM24A, MYF5, CNTNAP1, TCHH, DPH1, TMEM276-ZFTRAF1, ULBP1, ATP8B4, ALKAL1, GDF6, SLC16A13, ABITRAM,
FOXC2, CD58, ASF1B, APOD, MYCBP2, CTTNBP2, MTHFR, MYH15, SCTR, DOCK8, DNAH6, BCL2L15, SMIM9, CPXM2, TRIQK, UQCRC2, PTPN5, SHLD2, BANF1, EIF1AD, NXF1

Link: https://ncbi.nlm.nih.gov/gene/146050
